Gene set: hsa-miR-4783-5p
Species: Homo sapiens
Database: Enrichr library TargetScan microRNA 2017
Set type: predicted targets of a microRNA
Resource: http://www.targetscan.org/

Genes (262):
ABLIM1, ADAMTS10, AFF2, ANAPC2, ANKRD11, ANKRD23, ANKRD33B, ANKRD54, AP1M1, ARCN1, ARHGAP35, ASAP1, ASB10, ASB13, ASCL2, ASCL4, ATCAY, ATG4B, ATOH7, AVP, BBS5, BRINP2, BUD31, C11orf96, C1QL1,
C1QTNF4, C1QTNF8, C8orf82, CACNG3, CACNG8, CADPS, CALM3, CAPN6, CCDC102A, CCDC140, CD22, CDH20, CDHR5, CDK6, CDR2, CEACAM5, CEBPA, CEND1, CERK, CES3, CHD5, CHD7, CHRNA4, CLDN3, CLDN5,
CLYBL, CMTM4, CNGB1, COL12A1, CPLX1, CRHBP, CRIM1, CRKL, CRTC1, CYP4F22, DDN, DLX2, DMRTA2, DNAJC4, DOK7, DOT1L, DPP6, DVL1, EGR3, EGR4, ELAVL4, ELL, EMILIN1, ENPP7, EVL,
FAF2, FAM110D, FAM163A, FBXL8, FDXR, FGFRL1, FHDC1, FIGNL2, FKRP, FLT4, FOXD1, FOXL1, G0S2, GALR2, GJD3, GORASP2, GPIHBP1, GPR153, GPRIN1, GSC, H1-10, HEPACAM, HES5, HES7, HIC1,
HIC2, HJURP, HOXB9, HOXC6, HOXD3, HSPA12B, IBA57, IER5L, IFNAR1, IGSF3, IL10, IL16, ILKAP, INF2, ING5, INSM1, IRF4, ISLR2, JUN, KAAG1, KCNE5, KIAA0232, KLF13, KLRG1, LCNL1,
LLPH, LPCAT1, LRRC24, LSG1, LYNX1, MAFB, MAFK, MAN2A2, MARCHF3, MED13, MIER2, MIR1915HG, MNX1, MON1B, MSC, MTCH2, MTHFSD, MVB12B, NCBP3, NCS1, NFKBIE, NKX2-8, NOTCH1, NRARP, NRGN,
NSD1, NXNL1, OGDH, OLFML2B, OLIG1, OPA3, OPN1MW, OTP, OTX1, PANX2, PAX2, PAX4, PCYOX1, PDE4C, PDLIM4, PECAM1, PHKG2, PHOSPHO1, PITX1, PKD1, PLEKHN1, PMEPA1, PNMA8A, POMT2, POU3F1,
POU6F1, PPP1R3B, PPP1R7, PRDM8, PRELP, PRKN, PTCH2, PUF60, PUS7, PYDC1, RBM33, RBSN, RCVRN, RETN, RFLNB, RND2, RUNX1, RXFP3, RYBP, SAR1B, SCARF2, SDF4, SH3RF3, SHB, SHISAL1,
SHOX, SIPA1L3, SLC11A1, SLC12A7, SLC38A1, SLC49A3, SLC6A17, SLC8A2, SLCO2B1, SLFN5, SMAD4, SMCO4, SOX1, SOX11, SOX12, SOX21, SOX4, SPN, SSTR1, SSX5, STAT6, STYX, TBC1D22A, TBC1D26, TBCC,
TBXA2R, TCF21, TCF7, TLX3, TMEM121, TMEM185B, TMEM240, TMEM35A, TNRC6B, TOM1, TOR1B, TOR4A, TPGS1, TRIM15, TSPAN9, TSPYL1, TSSK6, TTC38, TWIST2, TXNL4B, UBE2G2, UNC5CL, UNKL, UVSSA, VAX1,
VMA22, VSX2, WDR20, WDR35, WNT3A, WWOX, YPEL2, ZNF282, ZNF48, ZNF555, ZNF771, ZRANB1
